Organism: Homo sapiens
Source: ChEA3 tissue library, osteoblast
Content: genes co-expressed with the factor in samples of this tissue

Co-expressed genes (300):
ABCB10P1, AC003045.1, AC005040.3, AC005477.1, AC008132.14, AC009947.5, AC010492.5, AC114812.5, AC136896.2, ADAD1P2, AP000648.3, BMP6P1, BOD1P2, BPY2, BPY2B, BPY2C, CA5AP1, CD1E, CDY18P, CHCHD2P4, CRIP1P2, CRYGA, CT47B1, CTB-14A14.1, CTB-1I21.2,
CTB-47B8.4, CTC-369M3.1, CTC-523E23.9, CUX2P1, DPPA2P2, FAM166AP2, FDPSP6, FRG2JP, GTF3AP6, HMGN2P26, HPRT1P3, IFNA12P, IGHV3OR16-16, IGHV5-78, IGHVII-30-1, IGKV1-13, IGKV2D-10, IGLJCOR18, IGLV10-54, KRT19P3, KRTAP10-11, KRTAP13-5P, KRTAP4-3, KRTAP9-4, LACRT,
LGALS9DP, LL22NC03-23C6.12, MIPEPP2, MPTX1, MRPL57P6, MTATP6P18, MTATP6P30, MTCO1P43, MTCO3P5, MTCO3P7, MTND1P19, MTND1P7, MTND4P2, NFU1P1, OFD1P9Y, OR10G4, OR10H3, OR10J5, OR10R1P, OR10Z1, OR11H2, OR11H6, OR11K1P, OR14L1, OR2E1P,
OR2P1P, OR2T34, OR4A44P, OR4A4P, OR4A9P, OR4C2P, OR4K1, OR4K14, OR4K15, OR4K2, OR4K5, OR51H2P, OR51L1, OR51T1, OR52J2P, OR52J3, OR5A2, OR5AC4P, OR5AK2, OR5AN2P, OR5D2P, OR5F2P, OR5H3P, OR5L2, OR8U3,
OR6C66P, OR6C72P, OR6C76, OR6R1P, OR7E111P, OR7E39P, OR7E93P, OR7H2P, OSBPL9P3, PHKBP1, PRAMEF15, PRPF19P1, RBMY2KP, RCBTB2P1, RHOXF1P2, RP1-154J13.2, RP1-20N18.10, RP11-111A24.2, RP11-1223D19.6, RP11-145O15.2, RP11-14N4.1, RP11-158O16.1, RP11-219H23.2, RP11-227H4.1, RP11-228O6.2,
RP11-252C24.2, RP11-305A4.5, RP11-310A13.2, RP11-326K13.2, RP11-373D7.1, RP11-382N13.6, RP11-384D10.1, RP11-395A23.1, RP11-432M8.20, RP11-440L16.1, RP11-453D16.1, RP11-467M13.2, RP11-486O13.3, RP11-490P13.2, RP11-534P19.1, RP11-539D10.2, RP11-552O4.2, RP11-589F4.2, RP11-622O11.5, RP11-656A10.1, RP11-659P15.2, RP11-665E10.5, RP11-680G24.1, RP11-728L1.1, RP11-72M10.7,
RP11-747H12.3, RP11-790I12.6, RP11-810K23.9, RP11-962G15.2, RP13-444K19.1, RP13-644M16.4, RP5-1025A1.2, RP5-905H7.4, RP5-930J4.5, RP5-937E21.1, RPL12P39, RPL30P16, RPP40P1, RPS6P12, RPS6P23, SERPINB8P1, SIGLEC5, SNRPEP7, SNRPGP16, SPRR2B, SQSTM1P1, SRPK2P1, SSU72L4, SUPT4H1P2, TOMM22P1,
TRAV13-2, TRAV17, TRBV6-4, TRIM15, TRIM51CP, TRIM77, TSPY20P, TSPY22P, TTC39CP1, UGT1A2P, UGT2B24P, VTA1P2, WBP1LP1, ZDHHC20P2, ZNF92P1Y, AC127383.1, GJA10, KRTAP11-1, MC3R, CCND3P2, EQTN, FAM166AP3, OR11H3P, OR56A1, PRAMEF22,
SRD5A1P1, RP11-379K17.2, FAM90A21P, GPATCH11P1, CDCA4P2, CRYGFP, CTC-311G1.1, CTC-518B2.8, CTD-2195M18.2, DNM1P49, EIF4A3P1, GNL2P1, HMGB1P38, HSFY1P1, IGHV3-29, OR2G6, OR3A5P, OR4C5, OR4C50P, OR51A5P, OR51N1P, OR52M1, OR52Z1, OR5BC1P, OR5D15P,
OR6Q1, RP11-25D10.1, RP11-344A7.1, RP11-345K9.3, RP11-361A21.3, RP11-87O11.1, RP4-604G5.3, S100A12, SLITRK2, VN1R10P, VN1R33P, VN1R66P, ZFRP1, PDHA2, MTATP6P4, OR8B8, CH17-39B16.2, CTD-3214H19.16, IRX1P1, FAM197Y4, NYX, RP11-313I2.10, RP11-564A8.8, RP11-738O11.13, WBP1LP7,
ASTN1, TSPY3, OR52N1, OR7D4, CTB-23I7.3, FAM107A, USP17L13, TAS2R41, OR6N1, OR6Y1, AL022344.2, TAS2R38, RP11-111F16.2, RP11-589F5.4, OR2T7, FAM166AP9, FAM181A, OR11G1P, RP4-552O12.1, CUBNP3, AC009091.1, OR10R2, RP11-113C12.8, RP3-461F17.2, RPS10P21,
VN1R6P, OR1L4, RASL11B, GALNT15, PDK4, REXO1L2P, APCDD1, CHRDL1, ADRA1B, PLXNC1, RP11-340I6.6, ALPG, MARCHF10, SLC25A51P1, KRTAP10-6, SNAI1P1, OR6V1, BHLHE22, IL15RA, AADACL4, RP13-580B18.2, AZGP1P1, KRT8P48, IRS2, OR7E4P

Transcription factor: HELT (helt bHLH transcription factor)
